ZNF696 (zinc finger protein 696)
Homo sapiens, ChEA3 tissue library, breast

Content: genes co-expressed with the factor in samples of this tissue

Co-expressed genes (300):
TIGD5, GNB1L, PYCR3, POLR1G, C8orf82, VPS4A, PUF60, BOP1, HLA-DPA2, ZFP41, RRP9, COMMD5, JRK, TSNARE1, ABCF1, KRI1, TRMT61A, PPAN, MAF1, CBARP, UQCC3, TRIM7, SLC52A2, ZC3H18, FAHD1,
WDR55, TOP1MT, CYC1, SLC25A6P5, SURF6, EXOSC4, MRPS12, C1orf35, ANKRD16, CTU1, BOLL, SCTR, ALKBH4, LIN28AP2, MRPS11, RP11-270M14.1, CATSPERQ, COG8, TEDC1, RRP1, PPP2R3B, ZNRD2, CICP26, AARS1P1, NALF2,
ZNF790, GTPBP3, AXIN1, TEX22, JMJD4, SPATA33, TIMM29, TBL3, MED22, FER1L5, ATG14, RP11-486E2.1, TUBB8P9, RECQL4, GRWD1, GALR2, TCOF1, C12orf43, USP49, KIAA0586, RBM22P5, C8orf33, CDT1, PRDX2P1, EXOSC2,
KRT8P31, GPATCH4, DDX27, MYADML2, FAM53A, SLC25A3P1, HMGN1P32, CATIP, RP3-474G15.1, DUX4L35, PTGES2, BECN2, RP11-281P11.1, CPEB1, GCDH, EEF1D, CEACAM16, SACK1H, GAS2L1, RPUSD2, HMGN2P28, RP11-315D16.2, MOCS3, BANP, SCRIB,
TOMM40, RP11-560A7.1, RP1-102E24.6, LRRC8E, B3GNT6, PVALEF, MRTO4, LL22NC03-48A11.14, C15orf40, SLC4A3, DDX54, SOCS2P1, RITA1, JAKMIP2, PHF2P2, RP11-162O12.1, RP11-40A7.2, REXO4, AMMECR1LP1, TEDC2, AC009892.2, RP11-196G18.1, CEACAM21, RP11-235P11.1, KRT18P50,
TXNRD2, RCC2P8, CTU2, RPL23AP14, CTD-2533K21.2, RP11-541H12.1, PDCD7, MRGBP, CCT8L2, ATP5PBP6, RESP18, AC008746.10, RP11-66N11.6, RP11-182E14.1, SLC17A8, RP1-48J14.1, LL22NC03-22A12.9, RP11-81A22.5, OR10AH1P, RP11-174E22.2, OR6K6, RP11-314N2.2, HAUS8P1, RP11-488L18.3, RP11-815I9.3,
TMEM198, PLEKHG5, IGLVIVOR22-2, CICP5, CTD-3187F8.12, KRTAP9-7, UNC93B8, KRT8P27, RP11-12P19.2, CT47A6, NANOGP7, STK25P1, AC005034.2, OR4C3, KNOP1, DUX4L37, RP11-552O4.2, RP11-76N22.1, FDPSP8, RP11-452D2.1, GU182352.1, DUX4L26, AC068042.1, NT5C1A, RP11-351I21.7,
AC005255.5, IZUMO4, OR3A3, RP11-192B18.1, CTC-425K20.1, RP11-211N8.6, WIZP1, CCT8L1P, MTCYBP19, GS1-124K5.9, ZNF48, ZNF574, RP11-339B21.8, HSF1, DUX4L17, P2RY11, SLC22A13, AC092610.12, ST6GALNAC6, SLC33A2, FKBP4P2, POP1, RP11-166N6.1, VSTM5, DNAAF8,
PIF1, TRAPPC5, DUX4L27, GFER, KAT5, FBXO10, TRPC7, RP11-26C10.1, RP11-312J18.7, ST13P11, MRM3, SPAG11A, RP13-254B10.1, CCDC137, SDCBP2P1, RP13-177J6.3, CHLSN, KB-1517D11.2, RSBN1, EFCAB14P1, GS1-466O4.3, MTND6P19, RP11-478C6.1, AC027612.1, AC093724.2,
PRSS46P, MKRN2OS, CCER1, TRIM65, CCNI2, SPC24, CIMAP1D, CHAF1A, RP11-591L14.1, COX15, SLX9, ASPG, AC141586.5, RP11-88I21.1, H2BW2, NOM1, ST7L, TYSND1, CCDC142, ZNF786, UNKL, BICD1P1, TRUB2, CLCNKB, OR4A15,
GTSE1, AC016700.4, DRC12, RP11-501H19.2, OR6B1, RGS8, PEX10, RP1-52J10.9, FADS6, RP11-106M3.2, ZFTRAF1, RP11-335L23.2, RP11-188C12.2, AMN, UNC93B2, RHBDD3, MSI1, ADRB3, RP11-568G11.5, CABP2, OR4C45, ZBTB8A, DLGAP3, PRPH, PDCD6IPP2,
ECI1, KY, TMEM223, PDZD7, UGT1A13P, RP11-147K6.1, PHAX, RP11-15G8.1, OR7E46P, KRT8P42, ACE3P, GXYLT1P4, SOAT2, SLC39A4, RP11-343C2.11, RP11-322N21.2, CTC-339O9.2, NR2C2AP, GIN1, BEND5, C19orf25, RPUSD3, OR6Q1, PLD6, NOP56P2
